Gene list: C4-dicarboxylate transmembrane transporter activity (GO:0015556)
Species: Drosophila melanogaster
Database: FlyEnrichr library GO Molecular Function 2018
Set type: genes annotated to a Gene Ontology molecular function

Genes (15):
Dic4 Dic2 Indy aralar1 CG33934 GC2 GC1 Dic3 Eaat1 Eaat2 Dic1 CG16736 CG7309 Indy-2 Bmcp
